Organism: Homo sapiens
Source: Enrichr library Rummagene kinases
Set type: gene sets mined from supplementary tables of open-access papers
Resource: https://rummagene.com/

Genes (33):
ANO9, B4GALNT4, BET1L, CDHR5, CEND1, DEAF1, DRD4, EPS8L2, GATD1, HRAS, IFITM1, IFITM2, IFITM3, IFITM5, IRF7, LMNTD2, LRRC56, NLRP6, PGGHG, PHRF1, PKP3, PSMD13, PTDSS2, RASSF7, RIC8A,
RNH1, SCGB1C1, SCGB1C2, SCT, SIGIRR, SIRT3, TALDO1, TMEM80

Set: PMC5189935-pmed.1002201.s013.xlsx-HR HER2- Deletion-11P15 5 ERBB2
Study: PMC5189935
